Gene set: regulation of motor neuron migration (GO:1905483)
Species: Danio rerio
Database: FishEnrichr library GO Biological Process GeneRIF Predicted zscore
Set type: genes predicted for the term from their co-expression with genes already linked to it

Genes (67):
- wnt5b (wingless-type MMTV integration site family, member 5b)
- plod1a (procollagen-lysine, 2-oxoglutarate 5-dioxygenase 1a)
- tbxta (T-box transcription factor Ta)
- qkia (QKI, KH domain containing, RNA binding a)
- smarca4a (SWI/SNF related BAF chromatin remodeling complex subunit ATPase 4a)
- tp63 (tumor protein p63)
- tfap2a (transcription factor AP-2 alpha)
- cav1 (caveolin 1)
- dvl2 (dishevelled segment polarity protein 2)
- lamb1a (laminin subunit beta 1a)
- cd2ap (CD2 associated protein)
- fbl (fibrillarin rRNA 2'-O-methyltransferase)
- dld (deltaD)
- rab11a (RAB11a, member RAS oncogene family)
- smo (smoothened, frizzled class receptor)
- arf1 (ARF GTPase 1)
- frem1b (Fras1 related extracellular matrix 1b)
- nucleolin (nucleolin multifunctional protein)
- slc16a1b (solute carrier family 16 member 1b)
- col18a1a (collagen type XVIII alpha 1 chain a)
- fgfr1a (fibroblast growth factor receptor 1a)
- ccnd1 (cyclin D1)
- ror2 (receptor tyrosine kinase-like orphan receptor 2)
- prpf8 (pre-mRNA processing factor 8)
- cxadr (CXADR cell adhesion molecule)
- snai1a (snail family zinc finger 1a)
- etv4 (ETS variant transcription factor 4)
- cemip2 (cell migration inducing hyaluronidase 2)
- inppl1a (inositol polyphosphate phosphatase like 1a)
- akap12b (A-kinase anchoring protein 12b)
- jupa (junction plakoglobin a)
- ybx1 (Y box binding protein 1)
- dlx3b (distal-less homeobox 3b)
- vclb (vinculin b)
- creb3l2 (cAMP responsive element binding protein 3 like 2)
- sulf1 (sulfatase 1)
- elavl1a (ELAV like RNA binding protein 1a)
- dusp6 (dual specificity phosphatase 6)
- grhl1 (grainyhead like transcription factor 1)
- cyp26a1 (cytochrome P450 family 26 subfamily A member 1)
- pard6gb (par-6 family cell polarity regulator gamma b)
- amotl2a (angiomotin like 2a)
- cavin1b (caveolae associated protein 1b)
- erbb2 (erb-b2 receptor tyrosine kinase 2)
- nolc1 (nucleolar and coiled-body phosphoprotein 1)
- krt8 (keratin 8)
- yap1 (Yes1 associated transcriptional regulator)
- ctnna1 (catenin alpha 1)
- sae1 (SUMO1 activating enzyme subunit 1)
- ssrp1a (structure specific recognition protein 1a)
- ddx39ab (DExD-box helicase 39Ab)
- ajuba (ajuba LIM protein)
- gspt1l (G1 to S phase transition 1, like)
- plxnb2a.1 (plexin b2a, tandem duplicate 1)
- wls (Wnt ligand secretion mediator)
- sec31a (SEC31 homolog A, COPII coat complex component)
- tp53bp2a (tumor protein p53 binding protein, 2a)
- ism1 (isthmin 1)
- net1 (neuroepithelial cell transforming 1)
- hdac1 (histone deacetylase 1)
- igf2bp1 (insulin like growth factor 2 mRNA binding protein 1)
- id1 (inhibitor of DNA binding 1, HLH protein)
- tfap2c (transcription factor AP-2 gamma (activating enhancer binding protein 2 gamma))
- akt2 (AKT serine/threonine kinase 2)
- gpc4 (glypican 4)
- rac1a (Rac family small GTPase 1a)
- ephb4b (eph receptor B4b)
